Gene list: Major coronary heart disease event excluding revascularizations I9 CHD NOREV
Species: Homo sapiens
Database: Enrichr library UK Biobank GWAS v1
Set type: genes mapped to variants associated with a trait
Resource: https://www.ukbiobank.ac.uk/tag/gwas/

Genes (17):
MRPS6 FURIN ARSG PHACTR1 RPL6 ATXN2 IGF2R DAGLB CARF LPA MIA3 ALDH2 CDKN2B CELSR2 LPL ATR APOC1
